# LABETALOL

Organism: Homo sapiens
Source: Enrichr library DGIdb Drug Targets 2024
Set type: protein targets of a drug or compound
Resource: https://dgidb.org/

Genes (12):
- ADRA1A (adrenoceptor alpha 1A)
- ADRA1B (adrenoceptor alpha 1B)
- ADRB1 (adrenoceptor beta 1)
- ADRB2 (adrenoceptor beta 2)
- CYP1A2 (cytochrome P450 family 1 subfamily A member 2)
- CYP2C19 (cytochrome P450 family 2 subfamily C member 19)
- CYP2C9 (cytochrome P450 family 2 subfamily C member 9)
- CYP2D6 (cytochrome P450 family 2 subfamily D member 6 (gene/pseudogene))
- CYP3A4 (cytochrome P450 family 3 subfamily A member 4)
- GJA1 (gap junction protein alpha 1)
- HPSE (heparanase)
- LPL (lipoprotein lipase)
